Organism: Homo sapiens
Source: Harmonizome dataset Klijn et al., Nat. Biotechnol., 2015 Cell Line Gene Expression Profiles
Set type: cell line
Association: gene-cell line associations by differential expression of gene across cell lines
Measurement: gene expression by RNA-seq

High expression (750):
KLHL26, RASIP1, PDE2A, KIAA0825, DNAH17, NUP160, CCT5, NDUFS6, EIF5A, ATPSCKMT, TRIP13, FASTKD3, MRPL36, BRD9, ICE1, CRLF1, LRFN4, NSUN2, ARRDC1-AS1, CAMKK1, EXOC3, NTMT1, MRPS30, NHP2, DROSHA,
TARS1, RABEPK, FTSJ1, TENT4A, BEGAIN, SNORA40, SPDL1, ENTR1, IFRD2, NDUFAF2, C8orf33, MYO10, BRIX1, ASB6, LOC728613, SLC38A5, LY6K, GUSBP1, CRTC3, ENO1-AS1, CYTH1, MTRR, TRMT1, SDHA, ALG1,
LOC399900, ZBTB35, NPR3, MRPL37, PFAS, LOC100288181, SNHG4, CCDC127, CDKN1C, SLF1, PRR34, CD55, MRTO4, EXOSC2, POLRMT, LSMEM2, ARAF, DDX46, SLC9A3-OT1, HARS1, GEMIN5, MED10, PMPCA, PDCD6, ZNF622,
LINC01465, COQ4, SURF2, COL7A1, PAIP1, NUP155, DISP1, C19orf53, MRPS2, PDE8B, STX10, MYBBP1A, OSBP2, KRT10, MRRF, CSTPP1, TRUB2, MRPS27, BRPF1, TCOF1, ITPRIP, NPM1, INTS10, ADGRE5, AHRR,
LARS2, NUP188, MRPS34, HCN2, SPOUT1, MCAT, RAET1G, CCDC86, NME6, SPECC1, LOC100287015, YY2, FARSA, ATRIP, NDUFB7, HPD, FSTL3, ATAD3A, WDR70, BTBD3, SLC35A4, RNF126, CLPTM1L, CRTC1, GALNT2,
RPUSD1, NOP16, NAA80, SCARNA12, OXCT1, LOC644656, MSH3, DNM1, MIR1304, CCDC12, PKN3, NDUFS4, SIGMAR1, XTBD1, ADSL, TIMM22, RAB31, RAD1, IL11, PLK1, RPS26, GADD45GIP1, SNORD88B, REXO4, P2RX5,
ACLY, MLST8, OTULIN, SNORD65, REEP4, WDR25, SNORD96A, PLP2, RPL37, PSMC3, NDUFS3, MAPK15, CEP72, TRIM41, TKT, ELAC2, TRMU, PRELID1, TSEN2, BAG1, UXT-AS1, MIR23AHG, MCIDAS, DNAJC11, SRM,
SERBP1, UBALD1, MIR4721, ARIH2OS, SNORD49A, DMAC1, TOE1, SNORA21, SNHG21, AK2, RPL35, NLE1, KBTBD4, PLAGL1, LSM11, TOMM5, GRWD1, FUBP3, ARMC6, ABHD14A, SNU13, PSMG3, MIR639, MRPL34, DPM2,
THAP3, MRPS25, PRR34-AS1, COMMD9, KAT2A, TAF9B, STAC2, PRPF31, TAMM41, RPS3A, MIR4745, EXOSC4, MED11, RNASEH2A, LITATS1, AURKAIP1, GCDH, AARSD1, LOC100506922, RCC1, TMEM59L, SPNS1, CTDNEP1, SNORA10, ZBED3,
NPR1, MYG1, EXOC3-AS1, EMC6, ENO3, YBX1, TRAP1, TREX1, MCRS1, TMEM161A, GTPBP3, COA7, ENDOG, NME1, PTGES2, PDE4D, SNORA18, PTCD2, HYAL3, HPDL, POP7, NOC2L, DDX31, PAM16, EXOSC10,
FNBP4, HSD17B10, CPS1, IK, FHL3, RPS6KA2, MIR3655, MIR2277, DHX33, GATB, QSOX2, ZMYND19, RPSA, PEMT, LINC01311, MRM3, PRDM11, C5orf22, NEAT1, INPPL1, SNORA71C, CCNB1, SENP3, WNT10B, SNORD74,
SNORA64, ATP5IF1, SNORD55, URM1, EIF3J, NRG4, IMPDH2, RPL26L1, PACSIN3, LOC100129104, ARHGEF4, ERF, CACHD1, LAS1L, NAA38, SIK1, CAST, JAGN1, GPS2, SLC33A2, CUL4A, SNRPA, TSR1, TIGD5, SLC27A4,
APBB3, RAD23A, MLLT1, RPL8, TTC9C, SLC25A11, N4BP3, MTCH2, PTPMT1, LOC100506596, PFN1, WARS2, ITGAE, LOC100128105, SNHG3, COL5A1, NELFB, CHCHD4, NSA2, NTHL1, BMERB1, SNORA71A, SNORD25, WDR74, TSR3,
NUDC, EMD, LARP1, PRKAA1, LOC100129781, TUFM, SNORD49B, RPL18A, SSNA1, SLC22A4, MRI1, SMARCA5-AS1, MVB12A, MN1, EFTUD2, SCARA3, SNORA17B, ELP6, SPRYD3, PSMD5, ZNF503, KIF20A, TOGARAM2, DELE1, SLC27A5,
SRD5A1, HCCS, NUMBL, ANAPC15, SMIM12, ABCD1, TSC22D1, MYLK3, PDHA1, MIR1226, CC2D2A, GPR156, SCLY, RTL6, LSM4, ATAD3B, WDR5, OTULINL, MIR3661, SAMD11, SNORD43, ACP2, PTGES, DRG2, ZNF593,
MRPL41, TRIM7, FPGS, MRPL12, SNORA65, MEIS1, TBL3, ACAD9, NUBP2, LOC100289230, SNHG19, EBNA1BP2, S100A3, CYC1, DPH1, SNORA5C, CLU, A4GALT, CCDC124, NOP2, C19orf44, RPP14, POLDIP2, PITX1, PEX14,
EIF5AL1, SLC7A5, UXT, BOP1, TMA7, PAXX, SDHB, USE1, IL15, RANGRF, ANKH, THOP1, RTRAF, SEMA3F, LOC100132356, B4GALT1, PUF60, CCDC51, PRR7-AS1, RBM22, PRPF19, TTLL12, BSG, LOC100507547, DDX49,
COMMD5, ATP5MC1, WDR77, ITPR1, SLC26A6, DIMT1, TIMM13, DCTPP1, DNAJC21, SNHG9, UBXN8, RICTOR, LOC100049716, DNAJC24, LRFN1, L1CAM, MFAP2, ARHGAP17, PLEKHA5, HSPBP1, POLR1E, NAGPA-AS1, SNORD88C, DNAJA3, MEGF6,
DPH2, GEMIN4, MIR636, C1QBP, LOC100289092, CCDC157, PRMT3, VDAC1, GTF3C5, RAET1E-AS1, RRP9, SNORA57, EEF2KMT, ANAPC2, ZNF576, PTBP1, NR3C1, AVPI1, COX10, MRPL2, CHERP, MRPL27, SAFB2, GCGR, DDX41,
SGK1, ITGB1BP1, CNTF, SNAPC4, SNORA1, UBE4B, TMEM42, PTDSS1, RIMOC1, SLC39A10, ATXN7L2, SPCS1, FAM174C, LDLRAD4, MARCHF6, POLR3H, UQCRQ, EMC4, HAUS7, ADARB1, UGGT2, GPATCH3, DANCR, FBXL3, OGG1,
LOC646719, OIP5, H1-10-AS1, ZNF414, NOL12, SUV39H1, PRPS1, CLDND2, MNT, SET, RPL36A, LOC100507316, TCERG1, FBXW9, PRPF38A, UPF3A, CENPW, PPIH, GTF2IRD1, TTC38, TMCO6, RRP8, OGDH, ETF1, NPM3,
SRR, KLHL13, DGKD, TRIM65, C5orf34, NOL6, GNL3, POLR1G, CYB5D1, NOP10, TUBG1, SNORD1C, PRKAR2A, LIN7C, VASN, DDB2, BAP1, DVL1, AKAP8, PELP1, ZNF346, TECR, SUB1, ADAMTS6, MTX3,
NT5C, CERK, LOC100133091, SLC16A3, PER1, POLA1, VPS25, SNORA61, MRPL20, RPL9, RPL7, SLC3A2, EML3, MIR564, NEURL1, HYPK, NADK2, UTP15, HCFC1R1, BABAM1, SLC36A4, GNAL, RPUSD3, TGFB1, TMEM250,
EIF4E2, FBXW5, THG1L, ADAM32, TOMM40, PHF23, KCTD12, LOC100506548, SNORD36B, R3HCC1, ARL13A, SNORD16, CDC23, GINS4, PHETA2, SNORA6, KIAA1549, CIZ1, DKC1, WDR13, OXLD1, MATK, ODC1, SYT12, OSBPL10,
IER5L, POGLUT2, B4GALT2, BORCS8, ZNF692, TIMM8A, NAGPA, MIR4690, CCDC34, CA5BP1, SKP2, ANKRD13B, STXBP5, MED24, UBAC1, PPIA, RCE1, SNORD99, PES1, EDF1, MFSD12, ERI3, ARPC4, MRPL22, TAF9,
SAC3D1, SNORA5A, AAAS, SPAG7, HDAC3, UBE2F-SCLY, SLC25A35, WDR73, IPO5, STXBP5-AS1, PLEKHA2, TGFBI, TSPAN18, CD320, ABL1, TRMT112, FAM86C1P, NDC1, ELP3, TRIM16L, RABGGTB, BRD8, NUDCD2, YJU2, SCO1,
NUP214, YBX3P1, RPL14, CTPS1, OVCA2, UTP11, RPF1, NDUFA2, SNORD30, SPOCK1, BIN1, SNX12, DESI1, NUP85, RXRA, ZMAT2, NABP2, CLUH, NAA10, PHPT1, UBE2S, P3H4, RNPS1, MRPS28, TMEM223,
SNORD63, RRP7BP, PGRMC2, APEX2, RPL39, TSHZ1, L3MBTL2, ZNF580, HARS2, ADSS1, NOLC1, CWC27, NCDN, PIERCE1, SARS2, SNORA17A, SPHK1, PLOD1, UQCRC1, PSMB6, MRPS18C, PIF1, AKT1S1, SF3A3, SEMA3B,
ZNF598, PDLIM7, MICOS10, RARS1, CCDC106, ADAT2, CHRAC1, SNHG20, PCID2, LOC100506544, POTEJ, COPS7A, AFG2B, LOC730098, METTL26, MTREX, PHF19, ENO1, DMAP1, UTP14A, IDH3G, SNORD60, SLC16A1-AS1, COX7C, DTYMK,
POMT2, POLR2F, KSR1, PUSL1, GLA, MON1A, SRA1, PMP22, BMP1, WDR4, TTC33, UNC13D, SNORD104, AQP3, DHX30, ERAL1, EEF1D, PITPNC1, ARB2A, MPV17L2, CBY3, FTSJ3, EMG1, S100A4, PPP5C

Low expression (666):
C20orf96, FAM117A, ILRUN, MRPS33, SP3, CREB1, TMEM50B, CABLES2, EIF2AK3, ZFAND3, ZMYND8, PPM1B, SUCO, PARP11, FER1L5, NUDT7, ZNF26, VPS54, FMO5, RAG1, LOC100507291, PPP1R21, ETV7, MAGI2, COX7A1,
VIL1, ZNF850, ARMC8, SOS1, GPR179, ZNF425, EPCIP-AS1, ZNF516, ACAP2, ZFHX2, PGAM2, MORC3, SLC8A2, ZNF595, GUCA1B, DOP1B, CDH26, SCYL2, RNF144A, N4BP1, LYRM9, PPIG, STAM2, UNC5CL, SOS2,
DDX6, TBC1D20, KLHL22, FBXL9P, ARHGAP9, KLHL36, P2RX4, TAPBPL, PIGZ, DYDC2, NCOA1, LOC643770, RAPGEF5, SCN8A, LOC100129484, AFDN, SUSD6, ATP11B, INPP5F, AFTPH, NRSN2-AS1, ZNF862, MAGED1, TSGA10, SPRED3,
BATF2, LOC100506990, TRAPPC6A, STAP2, AMFR, ZNF658, DNPEP, STK40, TMC6, TIAM1, AIFM3, CCZ1B, CCDC181, TMEM230, CTNNBIP1, ABAT, MGAT4A, CEACAM1, LINC00663, ROCK1P1, AMN, TMEM229B, LOC653739, IRF2, LCP1,
MUC20, GZF1, CUL3, MYEF2, ITSN2, STX12, SENP7, TOLLIP, CMTR2, IST1, EIF4EBP2, ZNF763, RDH12, TAS2R19, STX17, CDS2, STK11, CCDC148, TMEM87B, MAVS, CASP3, TMEM131, STK35, MARCHF7, APBA1,
KRCC1, PIGX, FBXW4, ACSS1, GFPT1, PIK3CA, ANKRD24, ATP2C1, ATF2, DNAJB9, FAM111A, LOC100506679, MSMO1, CUL5, ZNF154, ZDHHC13, JMJD1C-AS1, INO80D, SMARCAL1, MIR1182, TLK1, SYNE4, KLHL41, PTPRA, RAB5B,
CCSER2, YPEL5, TBC1D12, KMT2C, RNF103, ARID4A, DNAL4, SLX4IP, LOC100506207, UBR3, NEO1, MVD, TDRKH, NCK2, ITGA9, ABCC11, FBXO11, BEND7, AZIN1, PRDM2, KCTD18, ZFP90, CLDND1, RBCK1, H2BC6,
CD27-AS1, LPIN1, HYCC2, DCAF5, IFIH1, WDSUB1, EBF4, UBC, VPS13C, UBOX5-AS1, ARSD, CRNKL1, BCL2A1, GORASP2, DCP2, WWOX, MARCHF2, MLEC, SEC23B, ZNF117, CLUL1, BBOF1, KLHDC1, VEZT, SLC22A20P,
BIRC2, ZNF833P, PTPRCAP, APOL4, C11orf65, LNPK, PDCL3P4, ARL1, UBE2L6, PLCH1, ACKR2, DNAH12, RUBCN, DYNC2LI1, TM7SF2, DUSP18, ATMIN, LMF1, ZNF318, DCAF17, NAA30, BTBD10, RIPOR3, PSME1, FDFT1,
SLC11A1, ANKRD31, CRYL1, FBXO6, ARCN1, TSNAXIP1, MVK, CIRSR, STX7, SLC35B3, PCDHGB3, CD27, SNAI3, NUMB, HACE1, LOC100506354, LONRF1, C16orf86, GPR35, CFLAR, MOB3A, PFKL, KEAP1, MYLK-AS1, BRWD1,
VN1R1, TTLL1, CCDC191, MIR635, AKAP3, PARP9, LOC100653137, ARIH1, CSNK1G1, LCOR, ANKRD6, NMRK1, ZNF732, RSRC1, DOP1A, DNAH10, ALS2, ATL1, PCDHGB5, MVB12B, MEGF11, PSMB9, PKDREJ, DTX3L, LOC100506551,
PCDHGA8, PCDHGB6, SPATA2L, PIKFYVE, PCDHGC4, PCDHGA12, PCDHGA3, TRAM2-AS1, PCDHGB2, PCDHGC5, USF3, NAPSA, PPM1A, PCDHGA6, UBXN4, MIB1, MGARP, PCDHGB4, C5, WNT4, FAM228B, ACP7, PCDHGA4, MIR922, PCDHGA9,
TDRD7, C2orf69, ZNF141, GXYLT1, SQLE, PCDHGA11, SNAI3-AS1, LOC100507577, ZDHHC7, IL10RB-DT, PCDHGA2, PCDHGB7, ERN1, ENTPD6, C2orf72, PCDHGA5, ZNF627, PCDHGA1, TAPT1, DZIP3, GSAP, CDH23, NKPD1, ARVCF, C1GALT1,
ARHGAP30, HMGA1P8, ORC4, PCDHGB1, TBC1D22B, ZCWPW1, PATL1, EVI5L, DNAJC27-AS1, SLC33A1, IL23A, IDNK, VPS8, BIRC6, ACTR2, ADAM8, MOB1A, ATP6V1B1, BRAF, SCOC, EIF4A2, ZBTB18, ACSL1, DHRS7, FBXL5,
PLAAT4, ABHD12, ERICH6, APPBP2, ACSS2, ZNF652, RSPRY1, NFAT5, CBFA2T2, ITGA10, TTC9, HEATR5B, RNF38, PHACTR1, CYP20A1, STAT2, EFCAB14-AS1, USO1, AP1G1, CFAP68, USP18, CCDC149, ZNF518A, MORN3, PCDHGA10,
GOLGA5, ANKRD12, ANXA9, RMC1, PSMF1, H6PD, GOLGA7B, EXOC5, DICER1, SIAH1, GSK3B, SNX16, UGCG, SERTAD2, SPACDR, ZNF92, KRABD5, SLC35F5, NIPA1, ZNF148, BANP, FRK, SEL1L, CWC22, NAPEPLD,
ADCK2, ZCCHC3, COPB1, MTMR3, B3GNT2, APOL3, TP53TG1, APOBEC3F, SLC66A3, FYTTD1, MKRN1, TGOLN2, SORBS1, IFT70B, SERP1, PPP4R4, KIF27, IGF2BP2, ZNF395, RNF10, TRIP11, ZNF564, CASTOR1, SRP54, CBL,
LYST, NCOA2, MYO1D, SRBD1, FCER1G, LOC100507412, PPFIBP2, HSD17B14, HS6ST1, GPCPD1, IDH1, SPPL3, ALG1L2, LRRC37A4P, ARHGEF9, NUCB2, RIPK1, CFLAR-AS1, ZNF846, PPP4R3B, RUFY3, TNKS2, CBX7, IDH1-AS1, ZDHHC20,
PUM2, IFT27, SNX19, PCDHGC3, LOC100507002, HSPA12B, ZKSCAN1, VANGL2, TBC1D23, CCM2, CEP19, ZNF217, ZNF773, MCCC1, KIF13B, SMARCD2, CEL, TMEM260, IL10RB, FAM89A, MYH7B, SEC16B, ZNF91, GPR19, CATSPERG,
VMAC, PSPN, ARRDC4, ARPC2, AGPAT3, PCDHGA7, TMF1, FYRD1, CTSK, URB1-DT, TMEM232, SLC24A1, QTMAN, MYCL, TMEM123, PDP2, MERTK, SPECC1L, MAN2A2, PKD1L2, HYLS1, CCDC30, CILK1, TYW5, C2orf81,
RC3H1, PAK2, LRATD2, MAK, DCUN1D1, FUT8-AS1, ZNF484, RAB43, TSPAN14, TTC21B, ZNF823, GALNT18, PARP14, ATG9B, BAIAP2L2, NSG1, TBCEL, ZNF404, GPX2, DMKN, MEIG1, PHC3, PIK3CB, HIPK3, N4BP2L1,
MYNN, SERAC1, LINC00987, RESF1, ZNF799, TRIM6-TRIM34, CHID1, CARF, E2F8, POC1B, IFNGR2, JMJD1C, SLC51A, BACH1, TMEM86A, USP34, PRKAG2, INTS6L, UBR2, EPC2, CCT6B, SH3BGR, FTCD, NBPF3, TMEM170A,
TNFRSF14, SLC4A8, EHHADH-AS1, FICD, WDFY1, MON2, PARP10, GCA, PAXIP1-AS2, SNX10, PHLPP2, EFCAB14, KCMF1, MAP4K3, RIT1, LOC100653247, CHD2, RGS3, C4A, GRID2IP, IBTK, APLP2, SLC7A8, EIF2AK2, SNX5,
OLA1, BRAP, XRN1, ABI2, KCNH2, CRYBG3, ACBD3, KCTD20, SULT2B1, CNPPD1, CSNK2A3, LOC100505716, PPP1R13B, CIMAP2, ZNF625-ZNF20, C4B, MAPK1, CNOT6L, LOC100130157, TSNARE1, PTPRH, KDM6A, TCEANC, PLEKHM1, FBXW8,
MAN2B1, TRIM4, PRR15L, VPS41, PDE4DIP, ACBD7, SATB1, ITCH, ATRN, ZNF461, CSNK2A2, CDV3, ZBED5-AS1, NFE2L2, HCLS1, GSKIP, TMEM191A, RNF32-DT, CCSAP, CSNK2A1, ZNF439, CFAP43, ALDH4A1, NFYB, SENP5,
IL17RA, MYH14, UNC79, STAT1, TANK, RHBDF2, TMEM182, BMPR2, UHMK1, CSRNP2, CNEP1R1, CCDC15, VRK3, SAMD8, ZKSCAN3, USP37, ZNF442, NRBP1, STX3, SGO2, IFITM10, DCHS1, ZFP14, LDAF1, WDR20,
CRKL, IGFBP2, MRPL23, PCNX1, RELL1, MSL2, PTAFR, RAB15, ARL6IP6, LINC02210, USP28, RAD51L3-RFFL, REEP3, DRC10, TRAPPC6B, CLMN

Gene list: HCC2157
disease: primary ductal carcinoma (Cell Line Ontology, CLO_0003650)
